# Plasma cell, Sinonasal mucosa

Organism: Homo sapiens
Source: CellMarker 2.0
Tissue: Sinonasal mucosa
Condition: normal

Marker genes (1):
- CD27 (CD27 molecule): experiment (PMID 23883798)

Cell Ontology: CL:0000786
Papers: Relationship of eosinophils and plasma cells to biofilm in chronic rhinosinusitis. American journal of rhinology & allergy 2013 (PMID 23883798)
